PMC5189935-pmed.1002201.s013.xlsx-HR HER2- Amplification-7Q21 3 ERBB2
Homo sapiens, Enrichr library Rummagene kinases

Study: PMC5189935
Set type: gene sets mined from supplementary tables of open-access papers
Resource: https://rummagene.com/

Genes (11):
BET1, CALCR, CASD1, CDK6, COL1A2, GNG11, GNGT1, HEPACAM2, SAMD9L, TFPI2, VPS50
